GO term: phosphatidylinositol 3-kinase complex, class III
Species: Homo sapiens
Database: Gene Ontology annotations
Description: A phosphatidylinositol 3-kinase complex that contains a catalytic class III phosphoinositide 3-kinase (PI3K) subunit bound to a regulatory (adaptor) subunit. Additional adaptor proteins may be present. Class III PI3Ks have a substrate specificity restricted to phosphatidylinositol (PI).
Identifier: GO:0035032
Synonyms: class III PI3K complex; phosphoinositide 3-kinase complex, class III
Parent terms: is a phosphatidylinositol 3-kinase complex
Child terms with annotated genes: phosphatidylinositol 3-kinase complex, class III, type I (4); phosphatidylinositol 3-kinase complex, class III, type II (5)
Aspect: cellular component
Evidence codes: IBA biological aspect of ancestor; IDA direct assay; IEA electronic annotation; IPI physical interaction; ISS sequence or structural similarity

Genes annotated directly (9):
- PIK3C3 (phosphatidylinositol 3-kinase catalytic subunit type 3): part of, IPI PMID:25490155; IPI PMID:40442316; ISS; IEA
- ULK1 (unc-51 like autophagy activating kinase 1): part of, IPI PMID:40442316
- ATG13 (autophagy related 13): part of, IPI PMID:40442316
- BECN1 (beclin 1): part of, IPI PMID:25490155; IPI PMID:40442316; ISS; IEA
- RB1CC1 (RB1 inducible coiled-coil 1): part of, IPI PMID:40442316
- NRBF2 (nuclear receptor binding factor 2): colocalizes with, IDA PMID:24785657; IEA
- ATG14 (autophagy related 14): part of, IPI PMID:25490155; IPI PMID:40442316; ISS; IBA; 1 more
- PIK3R4 (phosphoinositide-3-kinase regulatory subunit 4): part of, IPI PMID:25490155; IPI PMID:40442316; ISS; IEA
- UVRAG (UV radiation resistance associated): part of, IPI PMID:25490155

Further genes annotated to more specific terms (1):
BECN2
